Elevated expression in midbrain-derived inhibitory (brain cell type)
Homo sapiens, Human Protein Atlas

Genes (167):
- MYCN: (cell type enhanced, 13.5 nCPM)
- GDF10: (cell type enhanced, 15.2 nCPM)
- SOX14: (cell type enriched, 60.0 nCPM)
- SCGB1A1: (cell type enhanced, 4.4 nCPM)
- SEMA3C: (cell type enhanced, 782.7 nCPM)
- ABCC3: (group enriched, 5.1 nCPM)
- DHCR24 (24-dehydrocholesterol reductase): (cell type enhanced, 122.1 nCPM)
- CDH13: (cell type enhanced, 1191.2 nCPM)
- FBN1: (cell type enhanced, 794.0 nCPM)
- CAPN13: (cell type enhanced, 20.9 nCPM)
- AMIGO2: (cell type enhanced, 19.4 nCPM)
- FRMPD1: (cell type enhanced, 51.0 nCPM)
- GRIK1: (cell type enhanced, 8188.5 nCPM)
- SLC27A6: (group enriched, 242.9 nCPM)
- SV2C: (cell type enhanced, 351.2 nCPM)
- CBLN4: (cell type enhanced, 49.9 nCPM)
- SOX11 (SRY-box transcription factor 11): (cell type enhanced, 40.2 nCPM)
- OVCH2: (cell type enhanced, 4.9 nCPM)
- EDA: (cell type enhanced, 210.2 nCPM)
- VSTM2L: (cell type enhanced, 216.7 nCPM)
- HS3ST2: (cell type enhanced, 229.3 nCPM)
- MGARP: (cell type enhanced, 7.3 nCPM)
- OPN5: (cell type enhanced, 7.1 nCPM)
- CARMIL3: (cell type enhanced, 43.9 nCPM)
- GAD1: (cell type enhanced, 529.1 nCPM)
- SAMD5: (cell type enhanced, 609.1 nCPM)
- KIFC3: (cell type enhanced, 200.5 nCPM)
- NR2F2: (group enriched, 334.6 nCPM)
- CASR: (cell type enriched, 136.0 nCPM)
- FZD1: (cell type enhanced, 27.6 nCPM)
- DEFB1: (group enriched, 4.9 nCPM)
- PRSS12: (cell type enhanced, 249.3 nCPM)
- SLC5A8: (cell type enhanced, 89.5 nCPM)
- KCNAB3: (cell type enhanced, 66.6 nCPM)
- RASD2: (cell type enhanced, 50.3 nCPM)
- UNC13C: (cell type enhanced, 1643.2 nCPM)
- VASH2: (cell type enhanced, 91.8 nCPM)
- SLC32A1: (group enriched, 41.0 nCPM)
- SHISA8: (cell type enhanced, 181.7 nCPM)
- GULP1: (cell type enhanced, 1053.3 nCPM)
- SMPX: (group enriched, 22.4 nCPM)
- PAQR9: (cell type enhanced, 42.6 nCPM)
- FGF11: (cell type enhanced, 25.4 nCPM)
- TMCC3: (group enriched, 120.0 nCPM)
- LYPD6B: (cell type enhanced, 342.1 nCPM)
- VAV3: (cell type enhanced, 607.1 nCPM)
- PKIB: (cell type enhanced, 154.7 nCPM)
- GALNT14: (cell type enhanced, 754.6 nCPM)
- SPDYE16: (cell type enhanced, 8.7 nCPM)
- CACNA1G: (cell type enhanced, 132.5 nCPM)
- LYPD6: (cell type enhanced, 312.9 nCPM)
- ENSG00000288520: (cell type enhanced, 6.7 nCPM)
- INSM1: (cell type enhanced, 11.1 nCPM)
- SYT6: (cell type enhanced, 59.1 nCPM)
- GPR153: (cell type enhanced, 29.9 nCPM)
- TMEM215: (cell type enhanced, 32.7 nCPM)
- SP5: (group enriched, 10.6 nCPM)
- ARHGEF33: (cell type enhanced, 119.7 nCPM)
- B4GALT6: (cell type enhanced, 503.8 nCPM)
- OOSP1: (cell type enhanced, 4.4 nCPM)
- PRL: (cell type enriched, 14.9 nCPM)
- TRPC7: (cell type enhanced, 97.6 nCPM)
- PRDM7: (cell type enhanced, 1.9 nCPM)
- OLFML2B: (group enriched, 29.0 nCPM)
- MTNR1B: (cell type enhanced, 5.3 nCPM)
- SPOCD1: (group enriched, 14.0 nCPM)
- GRIP2: (cell type enhanced, 291.2 nCPM)
- RORB: (group enriched, 722.3 nCPM)
- SLCO5A1 (solute carrier organic anion transporter family member 5A1): (cell type enhanced, 87.9 nCPM)
- PRSS56: (cell type enhanced, 5.1 nCPM)
- IGSF3: (cell type enriched, 215.2 nCPM)
- GATA3: (group enriched, 101.3 nCPM)
- TSPAN12: (cell type enhanced, 62.5 nCPM)
- IGFBPL1: (cell type enhanced, 24.4 nCPM)
- MYO3B (myosin IIIB): (cell type enhanced, 141.5 nCPM)
- SYNPR: (cell type enhanced, 2199.1 nCPM)
- CHRM2: (cell type enhanced, 1544.5 nCPM)
- NPSR1: (cell type enhanced, 306.9 nCPM)
- CBLIF: (cell type enhanced, 5.4 nCPM)
- ZMAT4: (cell type enhanced, 1206.1 nCPM)
- PLSCR2: (cell type enhanced, 5.8 nCPM)
- AOC1: (group enriched, 2.6 nCPM)
- LPO (lactoperoxidase): (cell type enhanced, 21.8 nCPM)
- EPHA8 (EPH receptor A8): (cell type enhanced, 31.1 nCPM)
- SLC12A5 (solute carrier family 12 member 5): (cell type enhanced, 289.4 nCPM)
- NXPH2: (group enriched, 252.5 nCPM)
- MEI1 (meiotic double-stranded break formation protein 1): (cell type enhanced, 36.5 nCPM)
- NALF2: (cell type enhanced, 11.4 nCPM)
- ABCG5: (cell type enhanced, 17.0 nCPM)
- KCND2: (cell type enhanced, 5323.0 nCPM)
- OOSP3: (cell type enhanced, 7.6 nCPM)
- ZFHX4: (cell type enhanced, 455.0 nCPM)
- F11: (cell type enriched, 33.8 nCPM)
- RIMS3: (cell type enhanced, 96.8 nCPM)
- FNDC5: (cell type enhanced, 120.5 nCPM)
- FBN2: (cell type enhanced, 237.8 nCPM)
- CTXN3: (group enriched, 70.4 nCPM)
- HCN4: (cell type enhanced, 26.4 nCPM)
- RPP25: (cell type enhanced, 32.6 nCPM)
- OTX2: (group enriched, 238.9 nCPM)
- NYAP2: (cell type enhanced, 1450.1 nCPM)
- SOX4: (group enriched, 98.6 nCPM)
- PCBP3: (cell type enhanced, 1029.0 nCPM)
- NTSR1: (cell type enhanced, 15.5 nCPM)
- COL17A1: (cell type enhanced, 1.4 nCPM)
- SIPA1L2: (cell type enhanced, 664.3 nCPM)
- SYNDIG1L: (group enriched, 121.5 nCPM)
- GALNTL6: (cell type enhanced, 8295.9 nCPM)
- TMSB15A: (cell type enhanced, 2.7 nCPM)
- SERTM2: (cell type enriched, 4.8 nCPM)
- BACH1: (cell type enhanced, 670.5 nCPM)
- TSPAN18: (cell type enhanced, 134.2 nCPM)
- RGS13: (cell type enhanced, 2.2 nCPM)
- GABRR2: (cell type enhanced, 22.1 nCPM)
- LMO1: (group enriched, 55.9 nCPM)
- ABTB3: (cell type enhanced, 811.0 nCPM)
- RALGAPA2: (cell type enhanced, 778.1 nCPM)
- SLC6A11: (group enriched, 299.0 nCPM)
- MAB21L1: (cell type enhanced, 36.8 nCPM)
- PLA2G4E (phospholipase A2 group IVE): (cell type enhanced, 4.4 nCPM)
- MYO3A (myosin IIIA): (group enriched, 61.9 nCPM)
- GAD2 (glutamate decarboxylase 2): (group enriched, 705.5 nCPM)
- RD3L: (cell type enriched, 4.2 nCPM)
- IGF1: (group enriched, 274.1 nCPM)
- LIN28A: (cell type enhanced, 1.2 nCPM)
- ANKRD55: (group enriched, 94.6 nCPM)
- ASIC4: (group enriched, 93.5 nCPM)
- ALOX12B: (cell type enhanced, 4.1 nCPM)
- LAMB1: (cell type enhanced, 267.7 nCPM)
- OOSP4B: (cell type enhanced, 1.2 nCPM)
- ERICH5: (cell type enhanced, 9.3 nCPM)
- PPP1R14C (protein phosphatase 1 regulatory inhibitor subunit 14C): (cell type enhanced, 153.7 nCPM)
- KIT: (cell type enhanced, 571.8 nCPM)
- CPA6: (group enriched, 94.1 nCPM)
- PCOLCE2: (cell type enhanced, 156.5 nCPM)
- PCP4L1 (Purkinje cell protein 4 like 1): (group enriched, 53.1 nCPM)
- RDH12 (retinol dehydrogenase 12): (cell type enhanced, 11.6 nCPM)
- GCG (glucagon): (cell type enriched, 1.7 nCPM)
- F2RL2: (group enriched, 4.8 nCPM)
- SYT9: (cell type enhanced, 283.2 nCPM)
- SMAD9 (SMAD family member 9): (group enriched, 190.7 nCPM)
- BEND4: (cell type enhanced, 15.4 nCPM)
- OR2J3: (cell type enriched, 1.5 nCPM)
- BTN1A1: (cell type enhanced, 3.1 nCPM)
- NELL1: (cell type enhanced, 1859.3 nCPM)
- NPPC: (cell type enhanced, 198.7 nCPM)
- DMBX1: (cell type enriched, 126.8 nCPM)
- STC1: (group enriched, 28.2 nCPM)
- DSEL: (cell type enhanced, 222.6 nCPM)
- PAH: (cell type enhanced, 35.4 nCPM)
- UNCX: (cell type enhanced, 32.2 nCPM)
- INSM2 (INSM transcriptional repressor 2): (cell type enhanced, 5.3 nCPM)
- KCNK3: (cell type enhanced, 48.5 nCPM)
- INSYN2B: (cell type enhanced, 185.6 nCPM)
- CHRNA3: (group enriched, 49.0 nCPM)
- ZFP92: (cell type enhanced, 9.7 nCPM)
- SPHKAP (SPHK1 interactor, AKAP domain containing): (cell type enhanced, 1973.5 nCPM)
- CIROZ (ciliated left-right organizer protein containing ZP-N domains): (group enriched, 15.6 nCPM)
- MINAR1: (cell type enhanced, 156.4 nCPM)
- UGT2B4 (UDP glucuronosyltransferase family 2 member B4): (cell type enriched, 11.9 nCPM)
- ANKRD34C: (cell type enhanced, 9.0 nCPM)
- RGPD3: (group enriched, 11.4 nCPM)
- TRPC5: (cell type enhanced, 346.7 nCPM)
- GREM2: (cell type enhanced, 433.1 nCPM)
- GUCY1A1: (cell type enhanced, 584.0 nCPM)
- LHX5: (cell type enhanced, 7.6 nCPM)
- LECT2: (cell type enhanced, 9.2 nCPM)
